Organism: Bos taurus
Source: Gene Ontology annotations
Aspect: molecular function
Evidence codes: IEA electronic annotation

Genes annotated directly (3):
- ARG2 (arginase 2): enables, IEA
- ARG1 (arginase 1): enables, IEA
- AGMAT (agmatinase (putative)): enables, IEA

Further genes annotated to more specific terms (7):
ALLC, DDAH1, PADI1, PADI2, PADI3, PADI4, PADI6

GO term: hydrolase activity, acting on carbon-nitrogen (but not peptide) bonds, in linear amidines
Catalysis of the hydrolysis of any non-peptide carbon-nitrogen bond in a linear amidine, a compound of the form R-C(=NH)-NH2.
Identifier: GO:0016813
Parent terms: is a hydrolase activity, acting on carbon-nitrogen (but not peptide) bonds
Child terms with annotated genes: allantoicase activity (1); arginase activity (3); protein-arginine deiminase activity (5); dimethylargininase activity (1); guanidinobutyrase activity (1); guanidinopropionase activity (1)
